Organism: Homo sapiens
Source: Human Reference Atlas ASCT+B tables
Organ: allen brain
References: Siletti, Kimberly et al. 2022. "Transcriptomic diversity of cell types across the adult human brain." bioRxiv. https://doi.org/10.1101/2022.10.12.511898; https://doi.org/10.1101/2022.10.12.511898

Gene markers (3):
RXFP1, CHRM5, ABCA1

Cell type: EMSN_232, allen brain
Located in: brain
